Organism: Mus musculus
Source: Gene Ontology annotations
Aspect: biological process
Evidence codes: IEA electronic annotation

Genes annotated directly (2):
- Penk (preproenkephalin): involved in, IEA
- Abl1 (Abl proto-oncogene 1, non-receptor tyrosine kinase): involved in, IEA

Further genes annotated to more specific terms (11):
- Adipoq (adiponectin, C1Q and collagen domain containing)
- Akap6 (A kinase anchor protein 6)
- Atp2b4 (ATPase, Ca++ transporting, plasma membrane 4)
- Kcnq1 (potassium voltage-gated channel, subfamily Q, member 1)
- Nos1 (nitric oxide synthase 1, neuronal)
- Pde4b (phosphodiesterase 4B, cAMP specific)
- Pde4d (phosphodiesterase 4D, cAMP specific)
- Ryr2 (ryanodine receptor 2, cardiac)
- Sirt2 (sirtuin 2)
- Slc9a1 (solute carrier family 9 (sodium/hydrogen exchanger), member 1)
- Star (steroidogenic acute regulatory protein)

GO term: response to epinephrine
Any process that results in a change in state or activity of a cell or an organism (in terms of movement, secretion, enzyme production, gene expression, etc.) as a result of an epinephrine stimulus. Epinephrine is a catecholamine that has the formula C9H13NO3; it is secreted by the adrenal medulla to act as a hormone, and released by certain neurons to act as a neurotransmitter active in the central nervous system.
Identifier: GO:0071871
Synonyms: response to adrenaline stimulus; response to epinephrine stimulus
Parent terms: is a response to chemical
Child terms with annotated genes: cellular response to epinephrine stimulus (11)
